Organism: Danio rerio
Source: Alliance of Genome Resources curated wild-type expression
Aspect: zebrafish anatomy
Further genes annotated only to more specific terms: 678

Genes expressed here (9):
- ackr3a (atypical chemokine receptor 3a): (Segmentation:10-13 somites, RNA in situ) PMID:23382464
- ackr3b (atypical chemokine receptor 3b): (Segmentation:10-13 somites, RNA in situ) PMID:23382464
- chst15a (carbohydrate sulfotransferase 15a): (Segmentation:14-19 somites, RNA in situ) PMID:25793894
- dbx1a (developing brain homeobox 1a): (Segmentation:14-19 somites, RNA in situ) PMID:7907015
- fsta (follistatin a): (Segmentation:10-13 somites, RNA in situ) PMID:31312422
- gabra2a (gamma-aminobutyric acid type A receptor subunit alpha2a): (Segmentation:14-19 somites, RNA in situ) PMID:29124181; (Segmentation:20-25 somites, RNA in situ) PMID:29124181; 1 more
- mab21l2 (mab-21-like 2): (Segmentation:20-25 somites, RNA in situ) PMID:11677058; (Segmentation:10-13 somites, RNA in situ) PMID:11677058
- nkx6-1 (NK6 homeobox 1): (Pharyngula:Prim-5, RNA in situ) PMID:15456722
- otx2b (orthodenticle homeobox 2b): (Segmentation:10-13 somites, RNA in situ) PMID:19734898

Structure: midbrain neural tube
Portion of  neural tube that gives rise to the midbrain.
Identifier: ZFA:0007039
Parent terms: is a anatomical entity; is a portion of tissue; part of anterior neural tube
Child terms with annotated genes: basal plate midbrain region (292); alar plate midbrain region (410)
